Set: PMC5355173 F8
Species: Homo sapiens
Database: Enrichr library PFOCR Pathways 2023
Study: PMC5355173
Set type: genes read from a pathway figure of a published paper
Resource: https://pfocr.wikipathways.org/

Genes (11):
AXIN2, CDH1, CDH2, CDK6, LEF1, LRP6, MET, SIRT1, TP53, WNT1, WNT3
